# Ppp2r2c

Organism: Mus musculus
Source: miEAA, miRTarBase mature

microRNAs (9):
mmu-miR-149-5p, mmu-miR-34b-5p, mmu-miR-181a-5p, mmu-miR-883b-5p, mmu-miR-17-5p, mmu-miR-674-5p, mmu-miR-741-3p, mmu-miR-3473d, mmu-miR-880-3p
